# NR3C1 (nuclear receptor subfamily 3 group C member 1)

Organism: Homo sapiens
Source: ChEA3 tissue library, ovary
Content: genes co-expressed with the factor in samples of this tissue

Co-expressed genes (300):
EFR3A, RBM27, SLC25A46, ITCH, USP1, TMOD3, ZNF148, G3BP1, SP3, ZHX1, NR1D2, MAT2B, GABPA, CANX, ATP11B, DCTN4, FNIP1, CGGBP1, FBXL3, ZNF572, TASOR2, CUL5, SF3B1, FZD6, PALS1,
SLC25A36, STXBP5, QKI, OSBPL8, FYTTD1, AHR, CLOCK, HCFC2, DIPK2A, MOB1A, CEP20, NAA50, MBNL1, HIPK3, SKIC3, RNF11, PPM1A, LYSMD3, TOMM70, LMAN1, CTDSPL2, AGFG1, ZBTB44, XPO1, STT3B,
RAD21, ERBIN, ZNF800, NBN, RNF138, PRKAA1, FBXL4, TMED7, UBR2, HMGN4, EFCAB14, NPAT, MAN1A2, CREBRF, ZMYM1, SLC71A1, ZNF322, MORC3, PPP4R2, UHMK1, PHF20L1, BTBD1, RNF139, ARMC1, RP11-835E18.4,
ZNF451, RYK, APPL1, RPL30, PTAR1, LRRC58, RAB14, PTK2, NCK1, GPBP1L1, PI4K2B, PCNP, C5orf24, PJA2, SNRK, LIFR, API5, CCDC50, MAP3K2, PAWR, DHX15, SLC35A5, FBXO38, NCKAP1, UBE3A,
CAPRIN1, JAK1, CIBAR1, ZNRF2, ZFR, NUDT21, GNAQ, G2E3, PIK3R4, RP11-255H23.5, MFN1, LRPPRC, LARP4, CEP70, MAGT1, MTPN, ZNF644, SLC30A5, PRRC1, CCNC, YWHAZ, PRIM2, SAMD9, POLR2M, ZMYM4,
CEP192, RBPJ, GRPEL2, PTBP3, MARCHF7, IQGAP1, NIPSNAP2, PANK3, CCNT2, SAP30L, RAP1B, FAR1, ARL5A, PTEN, ANKIB1, SCYL2, GFM1, RLF, RAB3GAP1, CARNMT1, VAPA, YTHDF3, SERP1, GPBP1, RPS6KA3,
EIF1AX, TFAM, UBXN7, DDX6, CAB39, BNIP2, SCAMP1, FAM13B, ZBTB41, MANEA, DCUN1D1, ACTR2, ZBTB1, TMEM123, ARL14EP, GNG12, PWWP2A, TBC1D15, SEPTIN2, CARF, OXR1, FCHO2, PPEF2, ZBTB11, GNB4,
AFTPH, CMTR2, TMEM165, PICALM, VCPIP1, ARHGAP12, NUDT12, DENND1B, RPRD1A, PPP2CA, RICTOR, LARS1, LIN7C, RBM12B, HAPSTR1, CREB1, DNAJC13, RMP64, TRIP12, PIK3CB, RIF1, MTX3, WASHC5, SAMTOR, RAB22A,
DCK, FEM1B, ZMPSTE24, AFF4, CFAP97, XRN2, DPY19L4, TAF9B, SPCS3, PIK3CA, SGMS1, STRN, FOXN2, PCMTD1, BBX, RARS1, IPO11, CRYBG3, DMXL1, MTDH, NRSN1, ZYG11B, NAPG, OPA1, TAF7,
RP11-225N10.3, PPP4R3A, ICE1, SEL1L, NUP205, CEPT1, ZBTB38, PURB, EVI2A, H1-2, LMBRD2, ZNF639, TENT2, ASNSD1, SPRED1, AHNAK, PCGF5, HACD2, FPGT, OR2C3, BTG3, AGL, ATM, EXT2, ZNF680,
RLIM, PPP3CB, ARPP19, YIPF5, CDC27, ZNF146, SPTLC2, FBXW11, EIF3H, UBE2D2, CEP57, ZFP91, MYNN, USP15, ZNF207, SLC25A32, HSD17B12, HEATR5A, ARFGEF2, PYURF, ARL8B, TBL1XR1, XX-CR54.1, SNX16, SH3GLB1,
TMED2, COPA, TMEM245, HSPA13, B3GALT2, WDR89, WASF5P, DSG2, IREB2, FHIP2A, TRAK2, VMA21, CPNE3, ZNF626, AK2, POLR2B, NSD1, RP11-15B24.5, PPP1CC, ANO6, SNX13, COPB2, MIER1, PHIP, UTP20
